GO term: pyrimidine deoxyribonucleotide biosynthetic process
Species: Xenopus tropicalis
Database: Gene Ontology annotations
Description: The chemical reactions and pathways resulting in the formation of a pyrimidine deoxyribonucleotide, a compound consisting of nucleoside (a pyrimidine base linked to a deoxyribose sugar) esterified with a phosphate group at either the 3' or 5'-hydroxyl group of the sugar.
Identifier: GO:0009221
Synonyms: pyrimidine deoxyribonucleotide anabolism; pyrimidine deoxyribonucleotide biosynthesis; pyrimidine deoxyribonucleotide formation; pyrimidine deoxyribonucleotide synthesis
Parent terms: is a pyrimidine nucleotide biosynthetic process; is a pyrimidine deoxyribonucleotide metabolic process; is a 2'-deoxyribonucleotide biosynthetic process
Child terms with annotated genes: dUMP biosynthetic process (2); dUDP biosynthetic process (2); dTMP biosynthetic process (3); dTDP biosynthetic process (2); dTTP biosynthetic process (3); pyrimidine deoxyribonucleotide salvage (1)
Aspect: biological process
Evidence codes: IEA electronic annotation

Genes annotated directly (1):
- dut (deoxyuridine triphosphatase): acts upstream of or within, IEA

Further genes annotated to more specific terms (5):
cmpk2 dctd dtymk tk1 tyms
